GO term: host-mediated suppression of viral proces
Species: Canis lupus familiaris
Database: Gene Ontology annotations
Description: A process in which a host organism interferes with, inhibits or disrupts a process being mediated by a virus with which it is infected.
Identifier: GO:0044793
Synonyms: negative regulation by host of viral process
Parent terms: is a host-mediated perturbation of viral process
Child terms with annotated genes: host-mediated suppression of viral transcription (9)
Aspect: biological process
Evidence codes: IBA biological aspect of ancestor; IEA electronic annotation

Genes annotated directly (2):
- LTF (lactotransferrin): involved in, IEA
- PTX3 (pentraxin 3): involved in, IBA; IEA

Further genes annotated to more specific terms (9):
TFAP4, HMOX1, ZNF639, POU2F3, HMOX2, JUN, HDAC1, INPP5K, CCL3
